Gene group: Dna polymerase epsilon (DNAPOLE)
Species: Drosophila melanogaster
Database: FlyBase gene groups
Identifier: FBgg0001210
Parent terms: subgroup of Dna polymerases (DNAPOL)

Members (4):
Chrac-14 PolE1 PolE2 PolE4
